Organism: Mus musculus (genes given as human orthologs)
Source: Harmonizome dataset Allen Brain Atlas Adult Mouse Brain Tissue Gene Expression Profiles
Set type: tissue
Association: gene-tissue associations by differential expression of gene across tissues
Measurement: gene expression by in situ hybridization

High expression (513):
NUP93, CLIP4, SLC22A1, SMG5, PRKAR2B, PHACTR1, GUCY1A1, ZBED3, PTTG1IP, SLPI, GPRIN3, PPP4R1, CHRM4, GNG7, PARD3, CACNA2D3, PCDHGA7, TMTC1, SNX25, TOMM70, SERTAD4, SPATA13, CHMP1B, HTR2A, KAZN,
ROBO1, ARG2, ARL13B, OTOF, SPATS1, OSBPL8, CCM2, LRRTM3, PPP2R2A, KIF6, PCDHGB3, KCNK2, PARP3, INF2, GNB5, EFHC2, WNT2, WDPCP, CYP3A7, HLTF, LRRK2, STRN, USP28, BCR, FBXO48,
CCDC9B, NGEF, CALR3, PPP1R2, CNFN, PIK3C2B, SPACA1, SH2D5, SH3RF2, CDHR3, DOLPP1, LTBR, POLR3D, TACR1, AZI2, GARIN1B, PEBP4, PCP4, NUDT11, PDE7B, RGS9, GPR83, NTS, FIS1, DNMBP,
SUN2, ABLIM2, ZSWIM6, HIRIP3, WNK4, ELMOD1, SYTL5, TBC1D8, RASGRP2, SMPD3, RASD2, DRD1, DGKI, IVNS1ABP, RTP2, POU3F4, RPS6KA5, PCDHA6, SEMA5B, TRIM50, MEF2D, SPEG, PSMC3IP, BRAF, PRSS46P,
SLC41A1, RIC8B, PRM3, GPR88, TRERF1, RRAD, TMEM88, RARB, REM2, KIAA0232, SERPINA9, PNPLA1, RPS6KA3, CD19, ZNF770, GCNT3, GNAL, FLRT3, PBLD, NPHP1, CBR3, CDC42EP3, PPP1R7, MYT1L, ATP5MF-PTCD1,
ADORA2A, GSG1L, CCDC187, PDE8B, GPR152, STRIP2, LZTS3, JCAD, CRYBG3, NFX1, GPR6, ROMO1, HTR5A, FILIP1, ARHGAP10, SPATA6, PPP1R9A, ZC3H11D, SYNGR4, NR0B1, GET3, DRD2, ZNRF1, ADAMTS9, SMAD4,
NANOS1, GP9, SPRY2, PCMTD1, CDO1, TRIP6, TIFAB, ERLIN1, ABCB9, KCNA5, BTG3, DMRT1, TAC1, PAPOLB, ZNRF2, IRAK3, SCN4B, WFS1, TESC, PDE10A, RBM18, FAT3, TRPS1, CLHC1, TCTN3,
TMEM213, ERC2, ADCY5, C3orf38, VWC2L, ASIC4, YBX1, EGLN2, PENK, MCHR1, MN1, ADAD2, UVSSA, GMNN, LINGO3, PSAPL1, NETO1, GDNF, VLDLR, DLX6, RHOH, TTC29, KCNIP2, RPS6KA4, SLC22A3,
HTR1B, GPR155, RNASEL, PPP1CA, ADRA2C, CDK19, GK, KIF18A, MTERF1, DPF1, DNAJB11, TOP1, IFNAR1, SHB, BHLHA15, CACNA1H, CPPED1, PTGES, SLC39A2, CYRIA, GORASP1, ACY1, SRPK1, HOXC8, GPR149,
MELK, DHRS4, MRTO4, FHIP2B, SPOP, RRAGD, OXCT1, SLC2A13, FCHO1, TENM4, CPNE5, NR2C1, ITGA5, COQ10B, TAF4, PLEKHA5, ULK4, PITPNM2, TBC1D23, REEP6, SYNDIG1L, RAB40B, SELPLG, TIAM1, DYRK1B,
ZFYVE1, SPATA2L, DGKB, CTU1, CALN1, MAP2K1, CA11, CDCA8, ZFAT, S100PBP, SNX20, BRIX1, LMO1, ADD2, MAPK1, ZNF148, CD5, MEIS2, XRCC2, DCBLD1, IMMP2L, SENP1, HOXD3, NRARP, MBNL2,
CDK4, KCNJ4, INTS10, GTF2H1, OXSM, SMARCD3, SCMH1, TNNI1, NDUFAF4, DGKH, HHIPL1, ZC3H10, SNIP1, GALNT18, ACTL6B, TET2, CRACDL, IPPK, B3GNT2, TMOD1, PCDHB12, AP1S1, PTPN5, SLC4A11, CNOT7,
PPP1R26, ZNF296, FYB1, SELE, MEPCE, APOL6, DDX5, INO80, CKB, NEU3, SERTAD2, ACTL7A, VWA2, CDK17, CHTF8, PMEL, RGS20, KRT24, EGR4, DCAF17, BCL11B, GTF3C5, ADAMTS7, STAR, RBCK1,
DLX3, TCF15, KCNJ2, TNS4, GABRD, MRPS33, GRIK5, HNRNPC, ALCAM, EFHC1, NQO1, CCDC12, SPRYD4, PBK, RGS7BP, UQCRC1, DYRK1A, ELAPOR1, GABRG3, NDUFAF7, ATP2B2, UGT2B10, SAMD12, GLCE, MAGI2,
ATP6V1B1, HYAL3, GDF1, ZMYND11, C8A, CYP46A1, SSH2, BRMS1, ITM2C, PLS1, ZNF516, PPP3CA, RAB22A, LPL, TRANK1, CRY2, CEP63, CPA2, HESX1, PATJ, TOMM20, AKAP1, KDM5B, TBC1D30, PDE3A,
DRD3, GPRASP3, SFTPD, MYO1B, TCF7L1, ARPP21, ZNF613, HS6ST1, STX11, RYR1, DGAT2, ABHD2, PI15, FAM227B, COX15, ATP6V1D, CEBPD, KHDRBS1, NDC1, GUCY2D, GLCCI1, MTA2, CYLD, AMD1, AREL1,
SUMO3, CHMP4C, ISL1, CIPC, TEX46, ECSIT, NR2C2AP, OR5J2, KLHL2, ITGAV, FOXL1, ATP5MC1, SNTG2, CSTF3, NPFFR2, ACVR2B, HRAS, MEP1A, DHX32, KDM3A, ADAMTS13, LDLRAD3, PDYN, GBP7, PADI4,
ACTN1, FLRT1, CWC27, RAD54L2, ZNF502, SUFU, ARFRP1, AARSD1, IL27, AIF1L, CNGA1, DHX40, FUCA2, UPB1, CPN1, STXBP2, SIGLEC10, IGHMBP2, CHST15, ASPHD2, LLPH, TLCD2, TAFA3, TEPSIN, SORBS1,
SYDE2, OTULINL, NRP2, LCK, GMPPB, RAD17, NECAB2, CXCL14, EEFSEC, MSTN, NDRG4, FASLG, ROR2, ROR1, PIK3R4, CCDC181, JAKMIP2, PLP2, AFG1L, RNPEPL1, GCNT1, IFRD2, MGAT4A, DNAJA4, PRKCE,
FGA, CHN1, RHEBL1, USP30, FAM47A, NOC2L, HFM1, MAML3, ITGB8, OVOS2P, PTPN6, CHUK, FBXL16, PMEPA1, SLC13A5, EAF2, RNASE4, DNAJB4, GBP3, ARHGAP45, LSM14A, RAMP1, NEU4, GPR142, PES1,
RBFOX1, CD4, CHN2, RNF223, GKN2, MEGF10, PTGR1, DCUN1D3, SRPX, ANK3, PELI1, IAPP, CCRL2

Low expression (538):
ODF2, LMNTD2, OTOS, TBX22, IFNK, UBQLN3, OR11H6, NINL, LYRM9, CLDN17, CLK3, PSTPIP1, CD83, MPI, ZMAT2, TERB2, GP2, IFT81, HTRA2, NOL10, ZBTB33, XKR9, VSIG10, ALDH7A1, DSTN,
CNDP1, MYOF, SMAD9, TUBD1, CCDC42, TPRKB, EPPIN, IQCJ, FBXL8, PHLDB2, WDR41, MROH9, PRDM5, OR51S1, EGFLAM, SPOPL, NID1, LY75, FGF17, GPSM3, RPS10, TDRD5, SCGB3A1, TERF2, MIPOL1,
SPAG8, TMEM232, OR56A4, UQCR11, USP53, FAM161B, PRR9, SEPTIN2, RAB44, PROX1, TUBAL3, SERPINA3, UBA2, BRD9, LAPTM4A, ADCY4, MMP21, IRAK4, TAFAZZIN, ABRA, COL4A1, PCDHB2, ACADL, LOC100507656, CRIM1,
AIFM3, WDR77, CMTM2, RERE, NCALD, NDUFC1, PALS1, DNAH12, ZBTB4, OSR1, TMEM150C, CRLS1, NAT8B, TEAD1, ARMH1, MAVS, FXYD5, TFAM, SALL4, CAPNS1, TMEM145, NAP1L3, OR10W1, SLC22A4, RAB38,
SLC7A13, SELENON, ZIC4, ULBP1, C1orf115, DTX1, TMPRSS11F, FASN, SLC2A2, SYT8, TTC38, IRX4, MYB, SERPINB12, CYS1, SLC35D1, COL12A1, ADGRV1, ADAMTSL2, CENPK, POLR2A, SSUH2, DNAJC6, PYGB, ELAVL1,
MSX1, SQLE, TINAGL1, MAST1, CD63, ZNHIT2, CLPB, KICS2, KNDC1, CACNA1G, PITHD1, LMTK3, TRDMT1, WNT9A, CRBN, CBLN3, KLRB1, QNG1, PROS1, KLHDC2, SHROOM4, GXYLT1, TSEN2, IFT46, ANKRD13D,
HNRNPUL2, CCDC82, GSAP, RUNDC3B, CTTN, SLC35E3, PHF20, SKA1, CNRIP1, SLC25A36, INSIG1, LRP8, NPRL3, ANLN, XRRA1, MAP2K2, FLNB, INTS11, TFRC, PKN3, SUN3, MGMT, KHDRBS2, RIMKLB, NPAS1,
FBXO41, STPG4, ABHD8, GGACT, MAST4, C16orf90, MAPKAPK2, INAVA, LPXN, IQCK, ANKUB1, FGF21, LY6E, MECP2, NOL4, SLC5A6, SEC24D, HOXD8, SLC6A16, CXCL6, CRKL, JAK1, ENKUR, NFIX, NR2F1,
HEMK1, ZFYVE26, MMAA, TAF9B, FGF13, PEA15, PAQR6, DUSP13B, MAST2, NMNAT1, PIK3C2A, VAMP3, IQSEC1, HYCC2, GYG1, IFTAP, UBXN11, TSPEAR, LMX1A, ITGA6, OR4B1, CLK1, MSANTD1, EPHB3, CYP4F2,
ATE1, DYNC2H1, DOCK9, NPDC1, ADIPOR2, PKD2L1, ADORA3, COL8A1, LIMK1, LRRC36, ARID5B, ORC3, LMO4, SCG3, ADPRH, CDC6, YPEL4, ABCG8, HEATR5A, TOM1L1, RDH11, PNLIPRP1, LGI4, ADGRG7, SCN7A,
NCOA7, ATP6V1G2, PRKAA1, ETS1, APBA1, PCDHGC4, SMCO1, MOCS3, THEM4, ZBTB42, JAG2, KLHDC10, NKAIN4, MARCHF8, PCBP4, VIT, SPARCL1, G6PC3, USF3, STMN2, IGFBP5, AKR7A2, TDP2, EPB41L4A, RXYLT1,
INTU, SCARB2, CLDN19, OR9A2, RAB11A, COG7, CASKIN1, RAB4B, RABAC1, SLC39A9, ANO10, CARS1, DDX31, TREML2, KDM4C, GLB1L3, ALAS2, TLR1, DECR2, SMOC1, GRIA4, PIGH, CARD19, KANSL3, CDHR4,
PPARG, MARCO, ARFGEF3, DYNC1LI2, TYW2, PNMA3, RWDD2A, LGALS1, FBXL17, TKTL1, NCKIPSD, VGLL4, GHSR, OAT, ANXA2, STEAP3, OLFM1, PSMB7, ING3, PLA2G7, HJURP, LEPR, PUS7L, RPS17, ADAMTS1,
WFDC1, IL10RA, RLIM, FZR1, AIF1, YWHAQ, JRKL, BACH2, TPCN1, LILRB3, HK1, CASP9, MEDAG, TMEM43, PHYKPL, PRDX1, CCDC138, MARCHF11, ALDH4A1, TAS2R31, DTWD1, SARAF, EHMT2, C1orf21, TMEM221,
PAX7, ZDHHC16, PGAP4, LAT, GJB6, TPT1, PLA2G12A, AP3B2, IFI35, PRPF40B, SEPTIN3, CNN3, NARS1, SLC38A12, NAP1L4, PLD1, ERAP1, WSB1, OR52J3, CUBN, TRPC4AP, GNAS, BIRC6, TIE1, MSN,
H3C8, ME1, FAIM2, WDR1, HOXB2, RPS15A, AK4, FZD2, TRPV4, PDPN, TNFAIP3, GTF2A1, GAL, CRYBG2, DDX55, AHNAK, LIPN, EIF3F, BLTP3A, CTRB2, ECI1, SYNJ2, SAT2, LAMTOR2, AGPAT4,
GRM8, AGXT2, FGF16, RCL1, CD84, TTLL8, TNFAIP2, NIPAL1, AGRP, MICALL1, ATP9B, SYBU, RAB20, HTR2B, ACAD9, UBE2N, FAM170B, EID1, HERC3, ADAMTS2, TMEM108, CDC7, PLCZ1, KNL1, FLOT2,
RBBP4, COA4, NUBPL, COL5A3, TAS1R2, PROM2, TULP4, OR52L1, TMEM59L, HERPUD1, TTLL5, ID3, SOX17, CXCL12, RHBDF1, SKP2, HSPG2, F9, MED19, SPTLC3, DENND2B, GBF1, GTPBP8, ARMC3, PBXIP1,
CDH22, PIGC, PEPD, SPNS2, ODAD1, IL1R1, PLG, TRIM3, ITIH3, ATAD2B, GRM2, DDX3X, RPL26, LAMP1, FILIP1L, NCCRP1, RSPH3, ACE, CCDC90B, NSDHL, RNF130, IPO8, PRKAR2A, RPS27A, CEP72,
COG5, RAB3D, TONSL, CCT8, USP35, SEPTIN9, ASTN2, FAM217A, FRMPD1, POP4, S100A4, ZNF519, PTOV1, OR4K2, HSP90B1, ALPK3, ITCH, CASTOR2, SMOX, OTX2, CENPU, RDH16, CFAP70, CDK5RAP2, MMP20,
COL4A6, PARP4, RIPK2, ZNF622, GPR179, RPUSD4, VPS26C, HYOU1, JADE3, CYTH3, ASB14, CCDC61, SYT13, SPSB1, TMEM258, BEND6, NCOR2, CIB4, PODXL2, CYP2C9, HSPD1, CEP170B, EPS15, MAPK13, SLIT2,
RAB33B, HKDC1, PRRG4, TBCB, RPS8, ARRB2, PSMA5, CD109, PSMB4, SEMA3D, PIERCE2, CGNL1, OLR1

Gene set: polymorph layer of TuStr
